Disease: hypotrichosis 12
Species: Xenopus tropicalis
Database: Alliance of Genome Resources disease annotations
Description: A hypotrichosis that has material basis in a autosomal dominant mutation of the RPL21 gene on chromosome 13q12.2.
Identifier: DOID:0110709
Synonyms: hypotrichosis type 12; HYPT12
Parent terms: is a autosomal dominant disease; is a hypotrichosis
Evidence codes: IEA electronic annotation

Associated genes (1):
- rpl21 (ribosomal protein L21): implicated via orthology, IEA based on RPL21 (Hsa)
